Organism: Homo sapiens
Source: miEAA, miRTarBase mature

microRNAs (64):
hsa-miR-499b-3p hsa-miR-6885-3p hsa-miR-552-3p hsa-miR-3140-3p hsa-miR-7853-5p hsa-miR-6764-5p hsa-miR-3164 hsa-miR-541-5p hsa-miR-6809-3p hsa-miR-4753-3p hsa-miR-7151-3p hsa-miR-186-3p hsa-miR-361-3p hsa-miR-215-5p hsa-miR-149-3p hsa-miR-208b-5p hsa-miR-7113-5p hsa-miR-6077 hsa-miR-4728-5p hsa-miR-335-3p hsa-miR-105-5p hsa-miR-6797-5p hsa-miR-4739 hsa-miR-5589-5p hsa-miR-6833-3p
hsa-miR-27b-5p hsa-miR-16-5p hsa-miR-208a-5p hsa-miR-183-5p hsa-miR-1237-3p hsa-miR-8055 hsa-miR-6883-5p hsa-miR-1321 hsa-miR-1915-3p hsa-miR-9500 hsa-miR-619-5p hsa-miR-130b-5p hsa-miR-129-5p hsa-miR-192-5p hsa-miR-5089-5p hsa-miR-499a-3p hsa-miR-6785-5p hsa-miR-1290 hsa-miR-4756-5p hsa-miR-4441 hsa-miR-4270 hsa-miR-4731-5p hsa-miR-6820-3p hsa-miR-1249-5p hsa-miR-627-3p
hsa-miR-3175 hsa-miR-6868-3p hsa-miR-5007-3p hsa-miR-7110-3p hsa-miR-4768-5p hsa-miR-6873-3p hsa-miR-6754-5p hsa-miR-4743-3p hsa-miR-4652-3p hsa-miR-4282 hsa-miR-6817-3p hsa-miR-1248 hsa-miR-3934-5p hsa-miR-6506-5p

microRNA set: TTF2
